Organism: Aspergillus nidulans FGSC A4
Source: Gene Ontology annotations
Aspect: biological process
Evidence codes: IEA electronic annotation

Genes annotated directly (1):
- klpA: involved in, IEA

GO term: meiotic spindle assembly
The aggregation, arrangement and bonding together of a set of components to form the spindle that contributes to the process of meiosis.
Identifier: GO:0090306
Synonyms: spindle assembly involved in meiosis
Parent terms: is a meiotic spindle organization; is a spindle assembly; part of meiotic chromosome segregation
Child terms with annotated genes: meiotic spindle formation (spindle phase two) (1)
